# quinalizarin TTD 00010453

Organism: Homo sapiens
Source: Enrichr library DSigDB
Set type: genes related to a drug: targets, kinase assay hits, perturbation signatures and literature links
Resource: http://tanlab.ucdenver.edu/DSigDB/DSigDBv1.0/

Genes (17):
ALOX15, APEX1, BRCA1, CYP3A4, HPGD, HSD17B10, KDM4E, MAPK1, MAPT, NOS3, POLK, RECQL, TDP1, THRB, TP53, USP1, USP2
